# TG(20:3(5Z,8Z,11Z)/20:4(8Z,11Z,14Z,17Z)/18:3(9Z,12Z,15Z))

Organism: Homo sapiens
Source: Harmonizome dataset HMDB Metabolites of Enzymes
Set type: metabolite
Association: protein-metabolite associations by manual literature curation
Measurement: association by literature curation

Genes (34):
APOA1, APOA4, APOA5, APOB, APOC3, APOE, CD36, CEL, CES1, CETP, CPT1A, CPT1B, CPT2, DGAT1, DGAT2, LIPA, LIPC, LIPE, LIPF, LIPG, LPL, MGLL, MOGAT1, MOGAT2, MOGAT3,
MTTP, P4HB, PLB1, PNLIP, PNLIPRP1, PNLIPRP2, PNPLA3, PNPLA4, SLC27A1

Link: http://www.hmdb.ca/metabolites/HMDB51330
